Organism: Homo sapiens
Source: Enrichr library Rare Diseases AutoRIF Gene Lists
Set type: genes associated with a disease
Resource: https://amp.pharm.mssm.edu/geneshot/

Genes (237):
A1CF, AAAS, ABCB1, ABCC8, ACE, ACR, ADA, ADORA1, ADRA2A, ADRB1, ADRB2, AFP, AGA, AHR, AICDA, AIRE, ALB, ALMS1, AMT, ANG, ANGPTL8, APC, APLN, APOB, APOBEC1,
APOE, APP, ARC, ARNT, ASL, ATP2A2, AVP, BABAM2, BAD, BAX, BCL2L1, BCR, BOLL, C2, C3, CA1, CA2, CAPZB, CASP3, CASP9, CAST, CCR7, CD14, CD19, CD28,
CD34, CD36, CD4, CD40, CD80, CD83, CD86, CDKN1B, CEACAM5, CEL, CETP, CHD7, CIC, CLC, CLCN1, CNP, CPM, CPZ, CRH, CRP, CTLA4, CTRL, CYP11A1, CYP19A1, CYP2E1,
DDT, DIO2, DMPK, DUOX1, DUOX2, ECD, EFS, EGF, EGFR, EIF2AK3, EMD, EZH2, F3, FAS, FGD1, FGF19, FGFR1, FH, FLT1, FOS, FOXE1, FOXP3, GAA, GAN, GAPDH,
GCK, GHR, GHRH, GHRHR, GLI2, GLIS3, GNAS, GOSR2, GPT, GPX3, HAS2, HAS3, HBA1, HES1, HESX1, HGF, HLA-A, HLA-B, HMGCR, HP, HPX, IDS, IGF1, IGF1R, IGFBP3,
IGHD, IGSF1, IHH, IK, INA, INS, IRS4, ITCH, KCND2, KCND3, KCNJ11, KIT, LAT2, LBP, LEPR, LHX3, LHX4, LPO, MARCO, MARS1, MBP, MC2R, MCM7, MED1, MED6,
MTHFR, MYC, NAGA, NEUROD1, NKX2-1, NODAL, NOS2, NOS3, NPY, NRGN, OSCAR, OTX2, PAM, PAX8, PCNA, PDCD1, PGF, PIP, PITX1, PITX2, PKHD1, POLE, POMC, POR, POU1F1,
PRKCE, PRL, PROP1, PTH, PTHLH, RAN, RARA, RASD2, RBP4, REN, RET, RHO, RHOB, RHPN2, RYR1, RYR2, RYR3, SCD, SCG5, SCT, SGK1, SHBG, SIRT2, SLC16A2, SLC19A2,
SLC1A3, SLC26A4, SLC2A1, SLC2A2, SLC2A3, SLC2A4, SLC39A10, SLC7A8, SLCO1C1, SOD1, SOD2, SOX3, SRR, STAT3, TBL1X, TBX19, TERT, TFAM, TG, TGFB1, TNF, TPM3, TPO, TPST2, TRH,
TRHR, TSHB, TSHR, TTF1, TTN, TYR, UCP1, UCP3, VDR, VWF, XKR4, ZIC2

Gene set: Thyrotropin deficiency isolated
